# Stem cell, Intestine

Organism: Mus musculus
Source: CellMarker 2.0
Tissue: Intestine
Condition: normal

Marker genes (10):
- Olfm4 (olfactomedin 4): experiment (PMID 31759926, 32052574, 35012435)
- Lgr5 (leucine rich repeat containing G protein coupled receptor 5): experiment (PMID 32641470)
- Ascl2 (achaete-scute family bHLH transcription factor 2): experiment (PMID 32641470)
- Bmi1 (Bmi1 proto-oncogene, polycomb ring finger): review (PMID 31212027)
- Msi1 (musashi RNA-binding protein 1): experiment (PMID 31759926)
- Lrig1 (leucine-rich repeats and immunoglobulin-like domains 1): experiment (PMID 32052574)
- Hopx (HOP homeobox): experiment (PMID 30448068, 32052574)
- Tnfrsf19 (tumor necrosis factor receptor superfamily, member 19): reported as Troy; experiment (PMID 30448068)
- Smoc2 (SPARC related modular calcium binding 2): experiment (PMID 31759926)
- Mex3a (mex3 RNA binding family member A): experiment (PMID 32052574)

Cell Ontology: CL:0000034
Papers: BHLHA15-Positive Secretory Precursor Cells Can Give Rise to Tumors in Intestine and Colon in Mice. Gastroenterology 2019 (PMID 30448068) | Physical and functional interaction between A20 and ATG16L1-WD40 domain in the control of intestinal homeostasis. Nature communications 2019 (PMID 31015422) | YAP, but Not RSPO-LGR4/5, Signaling in Biliary Epithelial Cells Promotes a Ductular Reaction in Response to Liver Injury. Cell stem cell 2019 (PMID 31080135) | Mini-gut: a promising model for drug development. Drug discovery today 2019 (PMID 31212027) | HNF4 Regulates Fatty Acid Oxidation and Is Required for Renewal of Intestinal Stem Cells in Mice. Gastroenterology 2019 (PMID 31759926) | MEX3A regulates Lgr5 + stem cell maintenance in the developing intestinal epithelium. EMBO reports 2020 (PMID 32052574) | Naproxen chemoprevention promotes immune activation in Lynch syndrome colorectal mucosa. Gut 2020 (PMID 32641470) | Novel Gut Microbiota Patterns Involved in the Attenuation of Dextran Sodium Sulfate-Induced Mouse Colitis Mediated by Glycerol Monolaurate via Inducing Anti-inflammatory Responses. mBio 2021 (PMID 34634946)
